Transcription factor: ZNF696 (zinc finger protein 696)
Species: Homo sapiens
Database: ChEA3 tissue library, lymphatic
Content: genes co-expressed with the factor in samples of this tissue

Co-expressed genes (300):
AURKC, ZNF572, RP3-369A17.6, ZNF771, NICN1, ADGRE4P, RFX1, TSPAN17, MIEF2, TBC1D10B, PIWIL4, TBX6, MAP7D1, UBE2M, SH3BP5L, CTD-2369P2.10, ANKZF1, CCDC154, MED24, PPP1R3F, LPCAT4, XAB2, LRRC2, ELP4, ZBTB17,
VASP, CDAN1, ZNF653, RP5-874C20.8, RP11-343C2.11, JOSD2, AC006014.8, ASIP, PABPN1L, ATP5MF-PTCD1, MAPKAPK2, ELMO3, PFN4, METTL9, EFHB, TH, LDB1, CCDC9, EPO, TMEM8B, SYN1, RP11-296A16.1, RP11-497J7.2, CCDC61, ARPC4-TTLL3,
RP11-730G20.2, MTMR14, TOP6BL, RP11-146E13.5, PSD, S100A6, FGF16, P4HTM, STAG3L1, TRAV16, XRCC3, DEFB124, RASGEF1C, SLC36A4, INMT-MINDY4, PNPLA6, EIF2B3, MYL2, ZNF833P, DAZAP1, LRRC56, IGHV5-51, RP11-578F21.6, ACTR5, SPAG7,
PGC, CD81, ANXA11, SPMIP6, PRMT1, ASPDH, NFRKB, RANGAP1, AMPD1, SMYD4, ENDOV, HCN2, PMF1-BGLAP, PLCG1, FRMPD4, MARK4, AUP1, RPL28, DIXDC1, RNF130, PTPRN, EVI5L, ZNF622, IGLV8-61, AQP11,
TEX264, LRRC23, THOP1, FAM131A, PRCC, LMTK3, LRRC24, ATRIP, PCYT2, KRABD3, PPFIA3, S100A9, C11orf68, WASHC3, SLN, CLASRP, AC007192.4, MCF2, RPS16, INO80B, NUS1P1, PTPN23, PDCD7, KLHL30, RNPEPL1,
LA16C-60H5.7, LOC102724594, GLYATL2, CFAP46, TMEM59, RAD23A, ANKRD34A, CCDC124, C3, LYG1, SH3GL1P3, MTCO1P2, GAL3ST1, DMAP1, PLEKHA3P1, FXR2, ZNF517, GFAP, FAIM2, DNTTIP1, STX4, RP11-177C12.1, MRM3, FCN3, UNC45B,
ZNF777, INTS10, RNF25, CNGB1, HS3ST2, TRAV8-2, PCYT1B, MFGE8, CCDC69, SPAG4, MON1A, RASGRP4, MKX, TMEM255A, BAP1, DDX24, TCEA1P4, TAGLN2P1, C11orf52, ENTREP3, USP48, AC007229.3, MAP1LC3C, PGPEP1, ZFP37,
FOXF2, THPO, ZNF197, TJAP1, ANKRD23, KCNQ4, MIR1199, NTHL1, OPTN, RP4-778K6.1, SUGP1, GET3, WDR11, HTATIP2, ACAP1, ILKAP, AC005488.11, LEMD2, RP11-488C13.1, ATP8A2P2, G6PC2, SCRIB, RP11-39C10.1, ILDR1, WIZP1,
POMGNT1, MTND5P24, HNRNPA3P4, XXBAC-BCX360G3.2, XXBAC-BPG554J19.2, SYS1-DBNDD2, RP11-104G3.7, MXRA5Y, RPL7P32, RP11-438L7.3, XXBAC-BPG541D20.6, IFFO1, RAB1C, TFAP4, URAHP, TNNI1, PPAN, CDSN, TNNT2, MSS51, BEGAIN, EIF4G1, SAC3D1, MAP3K3, MAPRE3,
SLC35D2, SGSM3, KRT8P48, TRIM63, ADAMTSL5, ZNF34, IFT27, GUCD1, RP11-290L1.4, HFM1, HERPUD2, PGPEP1L, KCNK2, RASGRP2, UBTF, ERVFRD-3, PARP6, ACOXL, SYN3, WDR4, GOSR2, TDRD7, TFAP2E, SIPA1, SLC27A3,
OSMR, EBF3, LRSAM1, MMP17, CNOT3, TREM2, RRBP1, SPIN2A, GPX4, CCDC74BP1, CRELD2, PLPPR3, HRH4, PPOX, XPNPEP2, PPP6R2, PRDX5, HAGHL, ZSCAN20, CCDC78, VN1R2, STAG3L5P, IRX6, RARRES2, BEX1,
MYF6, FUBP3, NOP10, TRIM9, DNAJC5, PRPH, RLIMP2, PCSK4, HELQ, BLTP2, RTEL1-TNFRSF6B, MFSD12, CTNNAL1, TGFB1, ZNF213, MAP3K10, RXFP1, TRIM28, TESMIN, SLC38A12, MCEMP1, KCTD5, RPL5P4, PEX14, POLR3D
